# Late tooth eruption

Organism: Homo sapiens
Source: DisGeNET, all sources
Class: Finding

Score 0.3 or more (1):
THRA

Score 0.1 to 0.3 (138):
- ACP5 (acid phosphatase 5, tartrate resistant)
- AGTR2 (angiotensin II receptor type 2)
- RUNX2 (RUNX family transcription factor 2)
- CDH11 (cadherin 11)
- CLCN4 (Cl-/H+ antiporter 4)
- CLCN7 (Cl-/H+ antiporter 7)
- CTSK (cathepsin K)
- CYP27B1 (cytochrome P450 family 27 subfamily B member 1)
- DLG3 (discs large MAGUK scaffold protein 3)
- DMD (dystrophin)
- DMP1 (dentin matrix acidic phosphoprotein 1)
- DVL1 (dishevelled segment polarity protein 1)
- DVL3 (dishevelled segment polarity protein 3)
- EDA (ectodysplasin A)
- EVC (EvC ciliary complex subunit 1)
- ACSL4 (acyl-CoA synthetase long chain family member 4)
- FGD1 (FYVE, RhoGEF and PH domain containing 1)
- FGF3 (fibroblast growth factor 3)
- FGFR2 (fibroblast growth factor receptor 2)
- FLNA (filamin A)
- GDI1 (GDP dissociation inhibitor 1)
- GHR (growth hormone receptor)
- GJA1 (gap junction protein alpha 1)
- GJB2 (gap junction protein beta 2)
- GLI1 (GLI family zinc finger 1)
- GNAS (GNAS complex locus)
- HCFC1 (host cell factor C1)
- IDS (iduronate 2-sulfatase)
- IGF1 (insulin like growth factor 1)
- IL11RA (interleukin 11 receptor subunit alpha)
- KCNH1 (potassium voltage-gated channel subfamily H member 1)
- LIG4 (DNA ligase 4)
- LMNA (lamin A/C)
- MECP2 (methyl-CpG binding protein 2)
- KMT2A (lysine methyltransferase 2A)
- MMP2 (matrix metallopeptidase 2)
- MSX1 (msh homeobox 1)
- OCRL (OCRL inositol polyphosphate-5-phosphatase)
- P4HB (prolyl 4-hydroxylase subunit beta)
- PAK3 (p21 (RAC1) activated kinase 3)
- PDE4D (phosphodiesterase 4D)
- PDGFRB (platelet derived growth factor receptor beta)
- ENPP1 (ectonucleotide pyrophosphatase/phosphodiesterase 1)
- PIK3R1 (phosphoinositide-3-kinase regulatory subunit 1)
- PRKAR1A (protein kinase cAMP-dependent type I regulatory subunit alpha)
- PTCH1 (patched 1)
- PTPN11 (protein tyrosine phosphatase non-receptor type 11)
- RAD21 (RAD21 cohesin complex component)
- RPS6KA3 (ribosomal protein S6 kinase A3)
- STAT3 (signal transducer and activator of transcription 3)
- SUOX (sulfite oxidase)
- SYP (synaptophysin)
- TGFB1 (transforming growth factor beta 1)
- TSPAN7 (tetraspanin 7)
- TRPS1 (transcriptional repressor GATA binding 1)
- VDR (vitamin D receptor)
- WNT5A (Wnt family member 5A)
- ZNF711 (ZFX family zinc finger ZNF711)
- ZNF41 (zinc finger protein 41)
- GDF5 (growth differentiation factor 5)
- USP9X (ubiquitin specific peptidase 9 X-linked)
- SMC1A (structural maintenance of chromosomes 1A)
- NAA10 (N-alpha-acetyltransferase 10, NatA catalytic subunit)
- IKBKG (inhibitor of nuclear factor kappa B kinase regulatory subunit gamma)
- TNFSF11 (TNF superfamily member 11)
- TP63 (tumor protein p63)
- STX16 (syntaxin 16)
- SMC3 (structural maintenance of chromosomes 3)
- TRIP11 (thyroid hormone receptor interactor 11)
- LONP1 (lon peptidase 1, mitochondrial)
- RECQL4 (RecQ like helicase 4)
- ARHGEF6 (Rac/Cdc42 guanine nucleotide exchange factor 6)
- CHST3 (carbohydrate sulfotransferase 3)
- ADAMTS3 (ADAM metallopeptidase with thrombospondin type 1 motif 3)
- SEMA3E (semaphorin 3E)
- FRMPD4 (FERM and PDZ domain containing 4)
- CUL7 (cullin 7)
- ZEB2 (zinc finger E-box binding homeobox 2)
- SEC24D (SEC24 homolog D, COPII component)
- AMMECR1 (AMMECR nuclear protein 1)
- MED12 (mediator complex subunit 12)
- ZMPSTE24 (zinc metallopeptidase STE24)
- TCIRG1 (T cell immune regulator 1, ATPase H+ transporting V0 subunit a3)
- SEC23A (SEC23 homolog A, COPII component)
- GJB6 (gap junction protein beta 6)
- MID2 (midline 2)
- POLR3A (RNA polymerase III subunit A)
- IL1RAPL1 (interleukin 1 receptor accessory protein like 1)
- CNKSR2 (connector enhancer of kinase suppressor of Ras 2)
- IQSEC2 (IQ motif and Sec7 domain ArfGEF 2)
- OBSL1 (obscurin like cytoskeletal adaptor 1)
- ABCA5 (ATP binding cassette subfamily A member 5)
- KAT6B (lysine acetyltransferase 6B)
- ATP6V0A2 (ATPase H+ transporting V0 subunit a2)
- FTSJ1 (FtsJ RNA 2'-O-methyltransferase 1)
- NIPBL (NIPBL cohesin loading factor)
- SETBP1 (SET binding protein 1)
- SNX10 (sorting nexin 10)
- DYNC2LI1 (dynein cytoplasmic 2 light intermediate chain 1)
- FAM20A (FAM20A golgi associated secretory pathway pseudokinase)
- BCOR (BCL6 corepressor)
- NSUN2 (NOP2/Sun RNA methyltransferase 2)
- SETD5 (SET domain containing 5)
- SLC29A3 (solute carrier family 29 member 3)
- CHD7 (chromodomain helicase DNA binding protein 7)
- POLR3B (RNA polymerase III subunit B)
- HDAC8 (histone deacetylase 8)
- SNX14 (sorting nexin 14)
- ARID1B (AT-rich interaction domain 1B)
- EDA2R (ectodysplasin A2 receptor)
- ELMO2 (engulfment and cell motility 2)
- STEEP1 (STING1 ER exit protein 1)
- PORCN (porcupine O-acyltransferase)
- UPF3B (UPF3B regulator of nonsense mediated mRNA decay)
- FAT4 (FAT atypical cadherin 4)
- EHMT1 (euchromatic histone lysine methyltransferase 1)
- ALG13 (ALG13 UDP-N-acetylglucosaminyltransferase subunit)
- UBA5 (ubiquitin like modifier activating enzyme 5)
- CCDC8 (coiled-coil domain containing 8 subunit of 3M complex)
- ANTXR1 (ANTXR cell adhesion molecule 1)
- SLC9A7 (solute carrier family 9 member A7)
- SLC39A13 (solute carrier family 39 member 13)
- RAB39B (RAB39B, member RAS oncogene family)
- TWIST2 (twist family bHLH transcription factor 2)
- CYP2R1 (cytochrome P450 family 2 subfamily R member 1)
- SP7 (Sp7 transcription factor)
- EVC2 (EvC ciliary complex subunit 2)
- AMER1 (APC membrane recruitment protein 1)
- PTCHD1 (patched domain containing 1)
- CCBE1 (collagen and calcium binding EGF domains 1)
- ARX (aristaless related homeobox)
- UBR1 (ubiquitin protein ligase E3 component n-recognin 1)
- SLC13A5 (solute carrier family 13 member 5)
- KCTD1 (potassium channel tetramerization domain containing 1)
- SH3PXD2B (SH3 and PX domains 2B)
- ZNF81 (zinc finger protein 81)
- USP27X (ubiquitin specific peptidase 27 X-linked)
- NPHP3-ACAD11 (NPHP3-ACAD11 readthrough (NMD candidate))

UMLS: C0239174
